miR-27-3p
Homo sapiens, TargetScan Human 7.2

Method: predicted from conserved seed matches in 3' UTRs; 8mer sites are usually the strongest, then 7mer-m8 and 7mer-A1

Predicted targets whose best site is 7mer-a1 (341):
ADAMTSL1, TM2D3, HMBOX1, TARDBP, TRIM71, PPP1R12A, RAB14, GALNT1, ABHD10, ST8SIA1, MSTN, NAP1L5, NCOA3, ASIC1, MAPT, CDC25B, LONRF2, NRCAM, ANK3, SLC24A2, SFSWAP, HMGCS1, CAPN15, IFITM10, PLEKHA2,
NEXMIF, KIF21B, ERI3, PDZK1IP1, RNF19B, FNDC3A, RFX3, SEMA4F, GNB4, NPAS3, MITF, CCNT1, SLC6A4, ASH2L, SERTAD3, TRABD2B, TMEM33, UGCG, ATF3, FBXO46, WDR37, FRMD6, ZFAND3, BMPR2, GOLGA1,
KAT2B, FOXL1, SEC31B, DYRK1A, EPAS1, SNX11, SPATA13, CAMK2D, SP7, ATAD2B, NUP43, OSBPL11, CALD1, NLK, PCYOX1, CHKA, ACSBG1, EFHD2, NHLH2, PKNOX2, CYP1B1, RSF1, SMOC2, SRRM2, STMN2,
CCNYL1, PTGFR, KHSRP, ARHGEF26, CAPRIN2, HS2ST1, AP2B1, TRIM44, MEF2C, DGKH, TFAP2B, BTG1, SBK1, CHERP, IL10, PRKCD, YAP1, NAV1, SSBP2, ZEB2, SERP1, SUMO2, DGKG, CDYL, SLC49A4,
TAB2, LAYN, CDK6, BLTP3A, INSM2, SRGAP3, NPTN, GIPC1, ENPEP, STRN, PAPPA2, CDK8, ASF1A, BAZ2B, EPC1, CELF1, RPP25, TOX, REPS2, XPO1, SESN3, SOX8, MRPS14, SLC25A44, GTF2I,
ZNRF2, HGF, RUNX1T1, ST3GAL2, PLEKHA6, PRR14L, SLC25A25, GZF1, GPD1L, SAMD4A, SOCS4, RAP2B, AGGF1, TSPYL5, ACLY, MSL2, AIDA, NECAP1, KIAA0319L, JAZF1, PRRC2C, KLHL29, SENP1, SEC62, JPH1,
IL6ST, RC3H1, CFDP1, HOXC11, NRAS, RASSF5, POGLUT3, RBM12B, ORC6, RAB11FIP2, AEBP2, TSLIG3A, CERS6, BCLAF1, MIDN, HRK, FAM168A, PPP3R1, UQCC6, AMOTL2, LSAMP, SMCHD1, DUSP16, ZNF579, SUB1,
SHC3, ARL4C, ANKRD17, LIN7A, SULT4A1, RIMS4, FSTL4, GSE1, RBBP5, BCOR, GJA9, KRR1, STK10, SLC35A3, INO80, FAM120A, BNIP3L, FLJ00388, SLC27A4, HIVEP2, APC, PATZ1, MATN1, SLC20A1, ADD3,
SSX2IP, COBLL1, LRBA, NUP153, TMEM248, ZNF106, FASN, IER3, RNF207, ANO6, ZBTB10, DCAF7, SEPTIN11, MMP13, RASSF3, GRAMD1C, HAT1, MYCBP, ZBTB18, NR6A1, KLF12, SAP30BP, CNOT1, ST3GAL6, ECE1,
CPD, NFKBID, RIOK3, FZD4, CMTM4, EPS8, STRBP, ANKRD12, RIT1, PPP6R3, TSC22D2, SHB, H2AZ1, VCF1, BCL7A, TET3, LDLRAD4, EPOP, FCMR, KCNA7, NCALD, CEP85L, FBXO32, PDXK, PHF13,
ADGRL2, DIPK1A, SPRING1, CNTNAP2, PAN3, ZRANB1, MAL2, LIMK2, ANTXR2, ABHD6, LPIN1, TIMM10, MYCBP2, ACVR2B, IGF1, BMPR1A, PTPRJ, CHST2, MYOCD, MARCHF1, RPN2, ARID5B, DAAM1, TBKBP1, CCNA2,
CBX5, LPIN2, KDM4B, TBR1, B4GALNT4, HMGCR, SNN, KCNK5, RASAL2, CALM3, ALG8, AAK1, MSN, MAP1B, UQCC1, AMD1, ATRX, WWC1, DMRT3, SERINC3, MARCHF7, GATA3, RASGRF1, MAGI2, SLC35F4,
MAP3K12, ICOS, DCAF12, CDK5R1, SP6, SDC2, CHD7, C1GALT1, PIGM, ARPP19, PRKCH, RMI2, ASB7, HIC2, ADAMTSL3, CBLB, ZNF516, LHX8, PRKG1, NR2C2, BMAL1, POU4F1, B3GAT2, KLF8, KMT5B,
XIAP, ZNF618, KIAA0513, CAMK2A, HIPK3, GRIN2A, USP31, KRAS, STX6, HAS2, CDK14, UBE2K, CSNK1G1, TNPO3, PISD, VAV2

Predicted targets whose best site is 7mer-m8 (521):
ABCA12, ABHD13, AC005726.1, ACOT11, ADAMTS5, ADCY3, ADGRA3, ADGRD1, ADGRG6, AFF3, AGFG1, AGO2, AGRN, AHSG, AK2, AK4, AKIRIN1, ALDH1L2, ALDH4A1, ALG9, AMMECR1L, ANK1, ANK2, ANKFY1, AP5M1,
APAF1, APBA2, APEX1, ARF6, ARHGAP19-SLIT1, ARID1B, ARID2, ARRDC4, ARX, ATF2, ATL3, ATP10B, ATP2B1, ATP5MC3, ATP6V1A, ATP8B2, ATPAF1, ATXN10, BAHD1, BBX, BCL2L13, BCORL1, BEND3, BEND4, BEND7,
BEX3, BHLHE41, BLOC1S5, BMP2K, BRSK2, C19orf81, C6orf120, C8orf88, CA12, CA7, CAB39, CACNB2, CACYBP, CADM1, CAMK4, CAPN7, CAPZA1, CASC3, CASD1, CBFA2T3, CBFB, CCDC120, CCDC28B, CCDC71, CCDC85C,
CCDC92, CCN4, CD2AP, CDH24, CDH6, CDHR2, CDON, CDR2L, CDS2, CEP128, CHD2, CHIC1, CHST1, CLCN3, CLPP, CLSTN2, CPEB3, CPEB4, CPNE2, CRTC1, CSDC2, CTDSP2, CXADR, CYTH1, DAB2IP,
DCC, DCPH1, DCUN1D5, DCX, DDI2, DEPDC1B, DGKE, DHX37, DIRAS1, DNAAF9, DPY19L3, DROSHA, DTX4, DUSP18, DUSP5, DVL2, DYNLL2, E2F6, EBF3, EBI3, EDAR, EDEM3, EDNRA, EEPD1, EFNA2,
EGR3, EHD3, EHF, EIF2S2, EIF5, ELAVL2, ELL2, ELMO1, EML1, ENAH, EPB41L1, EPHB2, ERC2, ERMP1, F3, FAM13A, FAM222A, FAM81A, FBLN2, FBRSL1, FBXL20, FEM1B, FGF1, FGF14, FIGN,
FKBP14, FLRT2, FN1, FNDC4, FOXN3, FOXO1, FOXP2, FRMPD3, FRYL, FUBP1, FZD3, G6PC2, G6PC3, GAB1, GABRB1, GABRB3, GALNT3, GALNT7, GATA6, GATAD2A, GLRA2, GNA13, GNG12, GOLGA6A, GOLGA6B,
GOLGA6C, GOLGA6D, GOLGA6L10, GOLGA6L4, GOLGA8A, GPAM, GPATCH2L, GREM1, GRIK3, GRIN2D, GSPT1, GSPT2, GTF2A1, H3-3B, H3-5, HAPLN1, HAUS1, HCN4, HLX, HMGB3, HNF4G, HNRNPF, HOXA5, HOXC6, HSPD1,
HYCC2, HYOU1, ID4, IGLON5, IKZF2, INO80D, INPP5J, IRS1, ITGA1, ITGB8, ITPKC, JADE2, JMJD1C, KBTBD11, KCNA6, KCNN3, KCTD16, KDM3A, KIRREL1, KLF7, KLHL4, KMT2A, KPNA3, KPNA6, LANCL3,
LAPTM4B, LASP1, LBH, LCOR, LDLR, LEP, LETMD1, LGR4, LHX4, LIN7C, LINC03040, LITAF, LRRC8B, LSM12, LYPD3, LYSMD3, LZTS3, MAN2A1, MAN2A2, MANEAL, MAPK14, MAPK8IP3, MAPKAPK3, MARCHF6, MARCKS,
MARK1, MBD5, MBNL2, MBOAT2, MBTD1, MDGA1, MED14, MEIS2, METTL21A, METTL8, MFHAS1, MN1, MOB1B, MOSMO, MOSPD3, MSI1, MSI2, MTA3, MYT1, N4BP1, NAA15, NAA50, NACC2, NBEAL1, NCAM2,
NCBP3, NCOA1, NCS1, NEMP2, NEO1, NEURL1B, NEUROD6, NFAT5, NFE2L2, NFIB, NFX1, NGLY1, NLN, NMB, NOL4, NPTXR, NRG1, NRIP1, NRP2, NRXN1, NT5C1A, NXF1, ORC5, OSBPL10, OTX2,
PAIP2B, PALS2, PAPPA, PAPSS2, PAQR7, PAX6, PDE3A, PDE3B, PDE6D, PDGFRA, PDK1, PDLIM2, PDLIM4, PDPK1, PEAK1, PGAP1, PHF24, PHF7, PINX1, PITHD1, PITPNM2, PKIB, PLAA, PLAG1, PLEKHH1,
PLEKHH2, PLPP3, PLPPR1, PLPPR5, PMF1-BGLAP, PNRC2, POM121C, POU2F3, POU3F2, PPFIA2, PPIG, PPM1E, PPM1H, PPME1, PPP4C, PRDM16, PRELID2, PRICKLE2, PRMT8, PRR3, PSME3IP1, PTGFRN, PTGR3, PTPN9, PURA,
PXN, RAB11FIP1, RAB20, RAB33B, RAB39B, RAB3D, RAB4A, RAD54L2, RALGAPA2, RALGPS1, RALYL, RASA2, RESF1, RET, RGL2, RGS1, RIMS3, RLIM, RND3, RNF111, RNF139, RNF144A, RNF146, RNF182, RNF38,
RNGTT, RP13-996F3.4, RP13-996F3.5, RTL10, SAMD10, SCAI, SCN1A, SCN3B, SEC22A, SEC24A, SEPTIN4, SERTAD2, SETD5, SETD7, SFPQ, SGMS1, SGPL1, SGPP1, SH2D3C, SH3BGRL2, SHANK3, SHISA6, SHISAL1, SIPA1L3, SIX5,
SKOR1, SLC10A7, SLC16A7, SLC22A23, SLC27A1, SLC35F3, SLC38A4, SLC39A11, SLC39A13, SLC5A3, SLC6A6, SLCO5A1, SLIT2, SLITRK3, SMAD2, SMAD5, SMCR8, SMIM14, SMPD3, SMURF2, SNAI1, SNAP25, SNX18, SOCS6, SORBS1,
SOS1, SP1, SPHAR, SPINDOC, SREK1, SRPK2, SRSF1, SRSF9, STAC, STAG1, STIM2, STIMATE, STK32B, STK40, STOX2, SURF4, SUZ12, SV2A, SYDE1, SYT1, SYT2, SZRD1, TAOK1, TBP, TEAD1,
TET1, TGFBR1, TGIF2, TGOLN2, THAP1, THAP2, THOC1, THRB, TLNRD1, TMED5, TMEM123, TMEM167A, TMEM170A, TMEM233, TMEM25, TMEM266, TMEM9B, TMTC2, TMX1, TNFAIP3, TNIK, TOPBP1, TRAF3, TRMT2A, TSLP,
TTC39A, TTC9, UBE2D1, UBE2F, UBE2Q1, UBE2W, UBR1, UBR5, UGT8, UNC80, URGCP, USP42, USP49, USP51, VANGL2, VASH2, VAV3, VCAN, VEGFB, VEGFC, WASHC4, WBP1L, WDR7, WDTC1, WEE1,
WNK1, WNK3, WNT2B, YES1, YPEL3, YWHAB, ZBTB8B, ZFHX4, ZFP1, ZFP36L1, ZFP36L2, ZKSCAN2, ZNF280C, ZNF385A, ZNF395, ZNF462, ZNF608, ZNF704, ZNF827, ZNRD2, ZZZ3

Predicted targets whose best site is 8mer (559):
A1CF, ABAT, ABCA1, ABCB9, ABHD17C, ABHD5, ABL2, ACTA2, ACVR1, ACVR1C, ACVR2A, ADAM19, ADAMTS10, ADAP1, ADCY6, ADD1, ADORA2B, AFAP1, AFF4, AGPAT3, AICDA, ANKIB1, ANKRD40, ANKS1A, APPBP2,
AQP11, ARB2A, ARF3, ARFGEF1, ARHGAP21, ARIH1, ARMC8, ASAH1, ASB11, ATP11C, ATP1A2, ATRN, B3GNT7, B4GALT3, BACE1, BAK1, BBC3, BCL3, BICC1, BLTP1, BMI1, BMP3, BRPF3, BRSK1, BRWD3,
BTG2, BZW1, C11orf87, C14orf93, C1orf21, C1orf52, C2CD2, C2CD4A, CA10, CABLES2, CABP1, CACNA1A, CACNA2D3, CACNG2, CAMK1D, CAND1, CASP8, CCDC149, CCM2, CCNC, CCNG1, CCNJ, CCNK, CCNY, CD28,
CDC42BPB, CDC42EP3, CDH11, CDH5, CDIP1, CDK18, CDR2, CDS1, CECR2, CELF2, CEMIP, CEP135, CIPC, CKAP4, CLCN5, CNN3, CNNM2, CNOT7, COL11A2, COL21A1, COL27A1, COL5A1, COLGALT2, COLQ, COMMD3-BMI1,
CRACDL, CREB1, CREBRF, CSF1, CSRNP1, CSRP2, CTCF, CTH, CYP39A1, CYSLTR2, DCP1A, DCP2, DCUN1D4, DENND11, DIDO1, DKK2, DLGAP3, DLL4, DNAJC13, DNAJC27, DOCK11, DOT1L, DTNA, DYRK3, E2F7,
EDRF1, EEIG1, EFNB2, EIF5A2, ELFN2, EMCN, EN2, ENDOU, ENSG00000111780, ENSG00000256825, EPB41, EPB41L4A, ERG, ERICH3, EYA1, EYA4, FAM133B, FAM184A, FAM193B, FAM217B, FAM222B, FAM78A, FASTKD5, FBLN5, FBXO10,
FBXO33, FBXO45, FBXO48, FBXW7, FCRL1, FDX1, FGD6, FLRT3, FOSB, FOXN4, FOXO3, FOXP4, FRS3, FUT9, GABRP, GALNT5, GAREM1, GATA2, GATC, GCA, GCC2, GCNT2, GDF6, GFPT1, GFPT2,
GK, GLTP, GMPS, GNAQ, GNS, GOLM1, GORASP1, GOSR2, GPD2, GPR135, GPR174, GPR75, GPRIN3, GRB2, GRM5, GRSF1, GSK3B, GXYLT1, HBEGF, HECW2, HEG1, HIC1, HIP1, HIPK2, HIVEP3,
HORMAD2, HOXA10, HOXA13, HOXB8, HTT, HUNK, HYCC1, ID3, IKZF1, IKZF5, ING5, INPP1, INSR, IPMK, IRF4, ISL1, ITGA2, ITGA5, ITGA8, ITSN2, KATNBL1, KBTBD8, KCMF1, KCNA4, KCNC2,
KCNJ1, KCNJ3, KCNJ6, KCNK2, KCNMB4, KDM7A, KIAA1549, KIF3A, KITLG, KLF3, KLHL31, KMT2C, KPNA5, KPNB1, KSR1, LARP4, LIFR, LIMK1, LIN28B, LIN54, LOC100288208, LONRF1, LOX, LPAR6, LPCAT1,
LPL, LRATD2, LRP6, MAGI3, MAP2K4, MAP2K6, MAP2K7, MAP3K4, MAPK10, MARCHF5, MATN3, MDFI, MDM4, MDN1, MED12L, MED13, MEPCE, MET, MFSD2A, MICAL2, MICU3, MIER2, MIER3, MIR1915HG, MKNK2,
MMD, MMP16, MSL1, MTMR4, MTSS2, MTURN, MUC19, MVB12B, MYH10, NABP1, NAV2, NCAM1, NCOA5, NCOA7, NDUFS4, NEBL, NECAP2, NEDD4, NEK6, NETO1, NEURL4, NEUROD4, NF1, NFASC, NFIA,
NGFR, NHS, NIPAL4, NKAIN1, NKTR, NOVA1, NPEPPS, NR1D2, NR2F2, NR2F6, NR5A2, NRARP, NRBF2, NREP, NRIP2, NRK, NSD1, NTN1, NUDT13, NXT2, OAF, ONECUT2, OPA1, OPHN1, OTULIN,
P2RY2, PAIP2, PAK6, PALM2, PANK1, PAQR3, PAQR9, PARD6B, PAX9, PCDH10, PCDH9, PCGF3, PCNX1, PDE10A, PDE7B, PDE8B, PDHX, PDIA5, PDK4, PDP2, PDPN, PDS5B, PEDS1, PEDS1-UBE2V1, PEG10,
PELI2, PER2, PGM2L1, PHB1, PHLPP2, PIGA, PIK3CA, PIP5K1B, PKIA, PLA2G15, PLAGL2, PLCL2, PLK2, PLXND1, PNISR, POGLUT1, POLR3G, PPARG, PPARGC1B, PPIF, PPP1CC, PPP4R2, PRKAA2, PRKCB, PRKX,
PRPF19, PSEN1, PSMA1, PSPC1, PTCHD1, PTCHD4, PTGDR, PTGER3, PTPRT, PTRH2, QKI, RAD9B, RAP1B, RAPGEF2, RARA, RBPMS2, RCAN2, RCBTB1, RCOR3, RELN, RELT, REPS1, RETREG3, RGPD3, RGPD4,
RGPD5, RGPD6, RGPD8, RGS17, RIPOR2, RMND5A, RNF141, RNF152, ROBO1, ROR1, RORA, RPGRIP1L, RPN1, RPS6KA5, RPS6KB1, RREB1, RS1, RSBN1L, RSPO3, RUFY3, RUNX1, RXRA, RYBP, SALL4, SATB2,
SBF2, SELENON, SEMA6A, SEMA6D, SEMA7A, SEPTIN8, SERBP1, SESN2, SFRP1, SFXN2, SFXN4, SH3RF1, SHC4, SHE, SHH, SHROOM2, SIK1, SIX1, SLC16A10, SLC16A13, SLC1A2, SLC24A4, SLC25A16, SLC30A7, SLC35F1,
SLC6A1, SLC7A11, SLC9A7, SLITRK1, SMAD9, SMIM17, SNX12, SORL1, SOWAHA, SOX11, SPATA2, SPRY2, SPTLC2, SPTY2D1, SREK1IP1, SRGAP2, SRL, SRP19, SS18L1, SSH1, ST14, ST6GALNAC3, ST8SIA4, STAB2, STAT1,
STK39, STX16, STXBP6, STYK1, SUCO, SUSD6, SYNRG, TAB3, TAF5L, TAPT1, TBC1D4, TBC1D8B, TBPL1, TBX4, TCIM, TFPI, TGFBR2, TGFBR3, TLK2, TMBIM6, TMCC1, TMEM121B, TMEM170B, TMEM91, TMSB10,
TMUB1, TNPO1, TNRC18, TOMM40L, TOR1AIP1, TRAPPC8, TRERF1, TRIM13, TRIM23, TRIP4, TRPV3, TSC1, TTC39B, TXLNG, TXN2, UAP1, UBE2N, UBE2NL, UBE2V1, UBN2, UBXN2A, UMAD1, UNC13C, UNKL, USF3,
USP46, VANGL1, VAPB, VAT1L, VGLL2, VPS26B, VSTM5, VWC2L, VWDE, WDFY2, WIPF2, WNT3A, WSB1, YPEL2, YWHAQ, ZBTB20, ZBTB3, ZBTB34, ZBTB37, ZBTB39, ZBTB42, ZC3H12B, ZCCHC24, ZFHX3, ZHX1,
ZIC5, ZMAT3, ZMYM4, ZNF148, ZNF268, ZNF385D, ZNF597, ZNF783, ZNF800
